Organism: Homo sapiens
Source: ChEA3 tissue library, lymphatic
Content: genes co-expressed with the factor in samples of this tissue

Co-expressed genes (300):
CMC2, TMEM126A, TMEM213, ZNF716, TMEM169, DIABLO, ZNF563, PIGHP1, C1orf167, MIEF2, TMEM11, MFAP1, ST20, TPMTP1, SIX3, ZBTB3, CCDC198, MSS51, MRM3, PMS2P7, BRD7P4, PMS2P1, HRH4, KIF3A, URAHP,
CTD-2006C1.13, CCDC74BP1, ERN2, ISCA2, MTCO1P2, NABP2, RP11-345J4.5, RPL5P4, ACOT1, PPOX, TRIM68, HARS1, RSPH4A, GS1-124K5.12, CYP4F22, ZNF408, DHRS1, NIFKP4, PLEKHA3P1, ERVFRD-3, AC006014.8, RP11-124D2.7, RLIMP2, MRPL45, HSD17B1,
KRT8P48, G6PC2, RPL7P32, EMC6, CHST5, C20orf96, RP11-488C13.1, PSTK, SYS1-DBNDD2, CTR9, AC007229.3, ASPDH, TAGLN2P1, BHMT, NUS1P1, ATP8A2P2, DOCK8-AS1, RP11-104G3.7, HNRNPA3P4, COPS5, RAB1C, TESMIN, POC1B-GALNT4, RP4-778K6.1, RP11-290L1.4,
ELP4, RP11-438L7.3, LRRC28, WIZP1, AC005488.11, RP11-39C10.1, PGPEP1L, MTND5P24, TCEA1P4, VN1R2, CLN3, PLPPR3, EID2B, MXRA5Y, PET100, DOK7, OR7D2, ACBD7, XXBAC-BCX360G3.2, XXBAC-BPG554J19.2, XXBAC-BPG541D20.6, IMPG2, OCIAD2, ZSWIM7, ZSCAN22,
DHRS7B, ENDOV, PDSS2, IDH3G, CDSN, C19orf25, UPB1, CRIPT, RP11-177C12.1, SETD6, CCT6A3P, LIPN, ANKRD34A, TMEM68, NSUN5, AGBL3, COQ7, SYN3, DNAJC25, ZNF738, GLOD4, MRPS17, SPAG1, MAEA, STAG3L1,
DORIP1, UQCR11, MCEMP1, CNNM2, PIGF, RP11-326A19.5, ZNF876P, TAF12, MRPS18B, MTHFS, CIAO2A, TMEM134, SRP19, GPR85, FFAR2, SFXN4, SAC3D1, POMT2, ASB18, RP11-175P13.3, JOSD2, GPR157, TMEM223, NPM1P33, GDPD1,
C18orf32, TASL, GMNN, FRRS1L, CIMAP1B, LIPT1, ZCCHC9, CTC-479C5.12, RPLP0P2, NDUFAB1, GAS2, FANCF, ATP5MC1, TMC7, LRRC69, CDK2AP2, BKGD, SMIM1, TLCD2, NICN1, TYW1B, SERF1A, AC069368.3, LYRM2, RP11-648O15.1,
NT5C2, MTRNR2L13, ZNF606, RPL23AP7, TRIAP1, CHCHD7, GALNT17, ZNF567, RIT1, EPM2A, GSPT2, C1orf52, EAF2, REM2, DNAH7, RRAGB, TIPIN, COPS4, TRAF2, SS18L2, NDUFS6, CWF19L2, TIMM8A, RPP25L, KATNA1,
ZNF624, CH17-64J14.4, TMCO1, ADK, AGBL5, PCGF6, DDTL, FOXF2, AC004967.7, LLNLF-173C4.1, DHRSX, ZNF197, GUSBP5, MLX, ARL17B, SMIM20, SCLT1, NBR2, ING3, DIPK1A, SPINK9, COL9A1, TM2D3, SNAPC2, VTI1A,
EXOSC7, RP11-153I24.5, SFT2D1, CNPY2, MRPL37P1, FAM217B, NME7, ACOT13, LIAS, CYP2R1, ZNF584, TMEM267, PHF21A, MRPL2, CYSLTR2, YAF2, COX5A, CNR2, MAGOHB, MRPL22, NDUFAF3, GATD1, RP11-93O17.2, FAABTP, SNRPB2,
GSTCD, NDUFA6, UQCRHL, ARHGEF39, ZDHHC12, ANAPC11, ZSCAN16, TMEM186, EMC3-AS1, MED10, CARD19, RAD18, FAM76A, HADH, POP4, COPS7B, C1orf56, ORC6, SWI5, MTRES1, TMSB4XP4, KREMEN1, INSYN2A, POLR3K, ZNF2,
UQCRQ, TBCCD1, PIN4, PHACTR1, RP11-339B9.1, CKLF, SLC16A12, BBS1, NDUFC2, UBAC2, SPC25, GSTZ1, ATP5MJ, DNAJB5P1, CNPY4, LMOD3, LPGAT1, LYRM4, BNIP3P28, TDP2, AUH, ZNF155, ZNF296, MRPS5, EMC3

Transcription factor: ZNF684 (zinc finger protein 684)
